Organism: Mus musculus
Source: Gene Ontology annotations
Aspect: molecular function
Evidence codes: IEA electronic annotation

Genes annotated directly: enables, IEA (5):
Hacd1, Hacd2, Hacd3, Hacd4, Hsd17b4

GO term: (2E)-enoyl-CoA hydratase activity
Catalysis of the reaction: a (3R)-3-hydroxyacyl-CoA = a (2E)-enoyl-CoA + H2O.
Identifier: GO:0080023
Synonyms: (3R)-3-hydroxyacyl-CoA dehydratase activity; 3R-hydroxyacyl-CoA dehydratase activity
Parent terms: is a 3-hydroxyacyl-CoA dehydratase activity
Child terms with annotated genes: very-long-chain (3R)-3-hydroxyacyl-CoA dehydratase activity (5)
